Lhermitte-Duclos disease
Homo sapiens, GenCC gene-disease validity submissions

Identifier: MONDO:0019002

Genes (1):
- PTEN (phosphatase and tensin homolog): supportive (autosomal dominant, Orphanet) PMID:14566704; definitive (autosomal dominant, G2P) PMID:9140396 PMID:9241266
